Organism: Homo sapiens
Source: ChEA3, GTEx co-expression library
Content: the 300 genes whose expression follows the factor's most closely across GTEx samples

Co-expressed genes (300):
OTUD5 ZNF444 ING4 TRAPPC2 ACBD3 ADAP1 VAMP1 ETF1 ZNF74 CARMIL2 NPRL2 ALKBH6 FBXL15 DTX3 CTBP1 ZNF862 PNCK EHMT2 CKB TAB1 GLI4 ZNF692 RNASEH2C PRXL2B INPP4A
DFFB MAP4K2 GNL2 PAXX TSPYL3 EVL CSNK1A1 TTC28-AS1 SH2B1 CAPN10 MARF1 PRR14 AP4B1 CAST SOX12 KCTD7 AIP TRMT10B DEF8 GBA1LP FLRT1 PSME3IP1 CBX7 RNF215 ANKS3
C19orf25 WASH2P HINFP TBC1D13 EEA1 BZW1 RAPH1 ARHGEF18 THYN1 TLE5 NSUN5P1 COPS7B OSER1-DT YME1L1 TSPOAP1 LTV1 ZSCAN26 LRRC14 WDR43 RASAL2 OGG1 RBM10 MED22 EIF4G1 MED13
CCS UTP15 BTBD2 GOLGA5 ZNF517 TMEM175 MAST3 MUS81 NME3 USP20 FXYD6 FIZ1 PYGO2 IER3IP1 ARL6IP4 DHX29 KLHL22 ZNF506 SRFBP1 USF2 CD27-AS1 DPH7 SNX27 DDX21 RAD23B
PUS7 IQSEC1 TUBG2 USP21 ZNF37BP NAGPA LAT CNOT12 SLC35E2B ZNF785 GAPVD1 CBX6 FASTKD2 OSBPL7 AFF4 LRRN2 EIF2S1 YPEL3 ZNF248 ACTR1B VCP CCDC159 MZF1 ZNF169 MCRIP1
FAXC ROGDI PPOX L3MBTL2 TOX MPHOSPH8 METTL26 ZFYVE27 LYSMD2 NEIL1 ZNF252P-AS1 RRP15 CHD3 SPOUT1 STX16 YTHDF2 NCK1 DENND1A SIGIRR RUBCN ZDHHC5 MATK ATG4B DNTTIP2 PSMC2
ACD GLRX3 CXXC1 ZC4H2 TRPM2 CCDC28A FNBP1 LINC01089 CAMK2G ZGLP1 PTPN18 TMEM240 ARHGEF25 PSPN JADE2 WDR3 DENND6B NAA50 RIOK1 RBM4B BRF1 PPP1R3E ZNF582-DT ZNF835 FZD6
RANBP3 SEC24B PEX13 CCM2 VPS26A GALNT1 ZNF575 CD59 UNC119 GABBR1 ZNF767P NAT14 TBC1D23 KRR1 ZNF770 G3BP1 GOLGA4 RAB4B HAGHL TFG MTREX TVP23A CYFIP2 CCDC47 C1orf220
SEPTIN6 CD2BP2 TVP23B SARM1 PUM3 NEURL4 MAST4 RNF220 ANXA7 METAP2 B3GAT3 DGKQ DMAP1 TMEM170A POU6F1 PAK1 DGKE WDR83 RAB21 RABL2A PLPPR2 GPR155 RASGRP2 GBE1 GNAZ
CACNB3 ST8SIA1 TBKBP1 PPP2R5B RNF44 TAFAZZIN CTTNBP2NL CEBPZ ITPK1 KIF21B PSD PPP1R9B ZNF580 KCNAB2 ADAM17 CLIP3 AGK UCHL3 ARIH1 TSLIG3C PALMD CIAO3 HAT1 RBM3 PSMD11
ANKRD13D TMEM35A SHISAL1 CBFA2T2 B4GALT1 WAPL ZRSR2 PNO1 SNAI3-AS1 LARP4 UBE3C CFAP410 NNMT PRXL2C CLINT1 ZNF428 CLIP2 UTP20 EIF4A1 EPB41L4A TTC27 TMEM121 SLC75A1 GDI1 SSBP4
NAA15 ZW10 IARS2 TXNDC9 SIDT1 GFER MUTYH PSMD8 PIN1 SAFB2 SERPINB8 PSMB10 NAA20 SLC38A2 OSMR ARL5A GTPBP4 BEND5 RNH1 TMEM87A GATD1 AP4E1 LATS2 SLC35F6 GRIPAP1

Transcription factor: ZNF775 (zinc finger protein 775)
